Gene set: PMC10087102-LSA-2023-02054 TableS6.xlsx-DEG P-Adj 0 001 Up-regulated-gene Id
Species: Homo sapiens
Database: Enrichr library Rummagene signatures
Study: PMC10087102
Set type: gene sets mined from supplementary tables of open-access papers
Resource: https://rummagene.com/

Labelled up (570):
AARD, ABCG1, ACADL, ACAN, ACSBG1, ADAM12, ADAMTS18, ADAMTS5, ADAMTSL1, ADARB2, ADCY2, ADGB, ADGRA1, ADRA1D, AFF2, AGAP2, AGBL1, AGBL4, ALK, AMER2, AMOT, AMZ1, ANKFN1, ANKRD1, ANKRD24,
ANO1, ANXA1, ANXA3, ARHGAP33, ARX, ASIC2, ASPG, ASTN1, ATG9B, ATP2B2, ATP8A2, ATP8B3, ATXN1, AVPR1A, B3GALT1, B3GALT5, B3GAT1, B3GNT8, BAALC, BEAN1, BEST3, BHLHE23, BHLHE41, BIK, BMERB1,
BMP2, BMPER, BRINP2, C1QTNF1, C1QTNF2, C1R, C2CD4C, CACNA1A, CACNA1E, CACNA1G, CACNA1I, CACNG4, CACNG5, CACNG6, CACNG7, CBLN1, CCDC175, CCDC68, CCDC7, CCKBR, CD1D, CD34, CDC42BPG, CDH11, CDH22,
CDH23, CDH4, CDKN1A, CFAP161, CFAP46, CFAP58, CFAP99, CFTR, CHRD, CHRDL2, CHRNA3, CHRNA4, CHST1, CLCN4, CNGA4, CNIH2, CNTN4, COL15A1, COL20A1, COL22A1, COL5A1, COL6A6, CORO2B, CPED1, CPNE4,
CPSF4L, CR1, CR1L, CRHR2, CRTAC1, CSMD2, CT55, CTNND2, CTXND1, CYP4X1, CYRIA, CYS1, DCDC2C, DCHS1, DCLK3, DDX60, DEF6, DENND2A, DGKG, DGKI, DLX3, DMBX1, DMRTA1, DNAAF11, DNAH17,
DNAI1, DNALI1, DNER, DOCK10, DOK7, DPP6, DPYD, DSCAML1, DTX1, DTX3, DTX4, DUOX2, DUSP10, DUSP26, DYNLRB2, DYSF, EBF2, EDA2R, EFCC1, EFNA2, EHBP1L1, ELAVL4, ELFN1, ENPP2, ENTPD2,
ENTPD3, ENTPD8, EPHB6, ERBB4, ERFL, ERG, ESR1, ETS1, ETV5, EVA1B, FAM111A, FAM131B, FAM163B, FAM181B, FANCF, FAT3, FBXL7, FBXO15, FGD5, FGF12, FGF13, FGF14, FHAD1, FIBCD1, FIGNL2,
FILIP1, FLI1, FLRT1, FLRT2, FLT3, FMN1, FMNL1, FMO4, FNDC1, FNDC11, FNDC5, FOSL1, FOXA2, FOXB1, FOXB2, FOXD2, FOXF1, FOXO4, FOXQ1, FREM1, FSCN2, FZD10, GAB3, GABRE, GATA5,
GCGR, GCNT2, GDAP1L1, GDF6, GFRA2, GLIS1, GLUD1, GLUD2, GNAO1, GOLGA7B, GPA33, GPR143, GPR50, GPRC5A, GRIA3, GRIK3, GRIN2A, GRIN3B, GRM4, GRM8, GSG1L, H2AC4, H2AC8, HAND1, HAS2,
HCN4, HGFAC, HLA-DOA, HOXC10, HRH1, HRH2, HS3ST4, HSPA2, HSPB8, HYDIN, IFI27, IFI27L1, IFI27L2, IFIT2, IFITM2, IFITM3, IGF2, IGFBPL1, IGFL2, IGFL3, IGFL4, IGLON5, IKZF2, IL16, IL6R,
INHBA, INSRR, IQCN, ITGA11, JAKMIP3, KANK4, KATNAL2, KCNA2, KCNA3, KCNB1, KCND2, KCND3, KCNG2, KCNH1, KCNH3, KCNH6, KCNK10, KCNK12, KCNK2, KCNK9, KCNMA1, KCNMB3, KCNQ1, KCNQ3, KCNS3,
KCNT1, KEL, KLF12, KLF2, KLHDC9, KLHL4, KNDC1, L1CAM, LAMB3, LAMC2, LGALS3, LHFPL3, LHX2, LIMS2, LINGO3, LRATD1, LRMDA, LRRC15, LRRC4B, LRRC71, LTBP2, LUZP2, MAF, MAL2, MAML2,
MAP2, MAP6, MAPK11, MATN3, MDGA1, MEIOC, MEIS3, MEIS3P1, MEIS3P2, MGAT5B, MMD2, MMP24, MORN5, MPPED1, MUC16, MYCN, MYO15B, MYRF, NACAD, NALCN, NALF1, NCAN, NEGR1, NELL1, NEURL1,
NFASC, NGF, NGFR, NINJ2, NKX6-2, NMUR1, NNMT, NOVA2, NR5A1, NRG1, NRIP2, NRXN2, NSG1, NTF3, NTNG2, NTRK3, NUTM2A, NUTM2B, NUTM2D, NUTM2E, NUTM2F, NUTM2G, NXF3, NXPH2, OLFM1,
OLFML2A, OLFML2B, ONECUT3, OPRL1, OR2J1, OR2J2, OR2J3, OR2L2, OR2L3, OR2L5, OR2L8, OSBPL7, P2RX2, PACRG, PAPPA, PAPPA2, PAX5, PAX7, PCBP3, PCDH19, PCSK2, PDE1C, PDGFB, PDGFD, PERM1,
PEX5L, PFKFB1, PGF, PIANP, PID1, PIEZO2, PIWIL4, PLCH2, PLD5, PLEKHA2, PLEKHG1, PLPP2, PLPP7, PLPPR3, PLXNA2, PLXNA4, PLXNC1, POMC, PPP1R3A, PROX1, PRR29, PRSS23, PSD2, PTPRE, PTPRH,
PVALB, RAB27B, RAD9B, RAG1, RAI2, RASGRF1, RBFOX1, RBP7, RDH16, RELN, RENBP, REPS2, RGS6, RHOJ, RHOU, RIMBP3, RIMBP3B, RIMBP3C, RIPPLY3, RND2, RNF180, RRAS, RSAD2, RSPO1, RTL9,
RTN4RL1, SAMD3, SCARA5, SCN4B, SCUBE1, SCUBE3, SEL1L2, SEMA3C, SEMA6B, SEPTIN4, SEPTIN5, SERTAD4, SETBP1, SEZ6L, SHANK1, SHC2, SHD, SHFL, SHROOM2, SKAP1, SLC13A5, SLC14A2, SLC16A12, SLC1A2, SLC1A6,
SLC24A2, SLC24A3, SLC26A5, SLC5A8, SLC60A1, SLC6A17, SLC6A2, SLC6A5, SLC7A10, SLC8A3, SLCO3A1, SLIT3, SMOC2, SNAP91, SNTG1, SNX19, SOCS3, SORBS2, SORCS1, SORCS2, SORCS3, SOX18, SP100, SP6, SPAG17,
SPINT1, SPNS2, SPOCK1, SRPK3, SRPX2, ST8SIA2, STING1, STK32B, STMND1, STX1B, STXBP5L, SULT1C3, SULT1C4, SULT2B1, SV2B, SYCP2, SYNDIG1, SYT11, SYT14, SYT16, SYT2, SYT9, SYTL2, SYTL3, TAFA4,
TBX21, TCERG1L, TCHH, TEKTIP1, TENM2, TENT5A, TENT5B, TFPI, TGFB1I1, THPO, THSD7B, TIPE3, TLCD3B, TLE2, TLE4, TMEFF2, TMEM114, TMEM130, TMEM132E, TMEM154, TMEM178A, TMEM179, TMEM200A, TMEM200B, TMEM255B,
TMEM271, TMEM59L, TMEM72, TMOD1, TMPRSS2, TNC, TNFAIP2, TNFRSF14, TNFRSF1B, TP53INP1, TRIM17, TRIM67, TRPC3, TRPC5, TRPM5, TRPV3, TRPV4, TTYH1, UBE2QL1, UNC5D, UNC80, USH2A, UTS2R, VAT1L, VIPR2,
VPS9D1, VSIR, VWA5A, VWF, WDR72, WIF1, WSCD2, XKR4, XYLT1, YPEL3, ZBTB16, ZBTB46, ZMAT1, ZNF136, ZNF333, ZNF467, ZNF469, ZNF608, ZNF880, ZSCAN18
